Relations of Homo sapiens CRX in curated interaction databases, through Pathway Commons

CRX interacts with AASDHPPT (IntAct/BioGRID) [PMID 32296183]; ABI2 (IntAct/BioGRID) [PMID 25416956, 29892012]; ACBD4 (IntAct/BioGRID) [PMID 26871637]; AIRIM (IntAct/BioGRID) [PMID 25416956]; ARIH2 (IntAct/BioGRID) [PMID 32296183]; ATG12 (IntAct/BioGRID) [PMID 25416956]; ATM (IntAct/BioGRID) [PMID 27107012]; ATP6V0D2 (IntAct/BioGRID) [PMID 32296183]; ATXN1 (IntAct/BioGRID) [PMID 32296183]; ATXN7 (BioGRID/HPRD) [PMID 11580893, 15932940]; BANF1 (BioGRID/HPRD) [PMID 12215455]; BANF2 (IntAct/BioGRID) [PMID 32296183]; BANP (IntAct/BioGRID) [PMID 26871637, 32296183]; BOD1L2 (IntAct/BioGRID) [PMID 32296183]; C19orf25 (IntAct/BioGRID) [PMID 32296183]; C1orf50 (IntAct/BioGRID) [PMID 32296183]; C1orf56 (IntAct/BioGRID) [PMID 32296183]; C9orf72 (IntAct/BioGRID) [PMID 25416956]; CA8 (IntAct/BioGRID) [PMID 25416956, 25910212, 31515488]; CCNC (IntAct/BioGRID) [PMID 25416956, 31515488]; CDKN2C (IntAct/BioGRID) [PMID 32296183]; CFAP206 (IntAct/BioGRID) [PMID 32296183]; CFAP418 (IntAct) [PMID 36233334]; CIMIP4 (IntAct/BioGRID) [PMID 32296183]; CREBBP (HPRD) [PMID 10708567].
CRX interacts with CSNK1G2-AS1 (BioGRID) [PMID 25416956]; CTNNA3 (IntAct/BioGRID) [PMID 32296183]; DELE1 (IntAct/BioGRID) [PMID 25416956]; EIF5A (IntAct/BioGRID) [PMID 25416956]; EP300 (BioGRID/HPRD) [PMID 10708567]; FAAP20 (IntAct/BioGRID) [PMID 32296183]; FOXH1 (IntAct/BioGRID) [PMID 32296183]; GCM2 (IntAct/BioGRID) [PMID 25416956, 25910212, 29892012, 31515488, 32296183]; GLIS2 (IntAct/BioGRID) [PMID 32296183]; GUCD1 (IntAct/BioGRID) [PMID 25416956]; GYS1 (IntAct/BioGRID) [PMID 32296183]; HGS (IntAct/BioGRID) [PMID 26871637, 32296183]; HNF1B (IntAct/BioGRID) [PMID 32296183]; IGFN1 (IntAct/BioGRID) [PMID 32296183]; IPO13 (BIND/BioGRID/HPRD) [PMID 15143176]; IRX6 (IntAct/BioGRID) [PMID 32296183]; KANK2 (IntAct/BioGRID) [PMID 32296183]; KAT2A (BioGRID) [PMID 15932940]; KLHL32 (IntAct/BioGRID) [PMID 25416956]; LARP4 (IntAct/BioGRID) [PMID 25416956, 31515488]; LGALS3 (IntAct/BioGRID) [PMID 32296183]; LIMS3 (BioGRID) [PMID 32296183]; LIMS4 (IntAct/BioGRID) [PMID 32296183]; LNX1 (IntAct/BioGRID) [PMID 32296183]; LONRF1 (IntAct/BioGRID) [PMID 25416956, 32296183].
CRX interacts with M1AP (IntAct/BioGRID/HPRD) [PMID 16189514, 32296183]; MDFI (IntAct/BioGRID/HPRD) [PMID 16189514]; MLLT6 (IntAct/BioGRID) [PMID 25416956]; MYO15B (BioGRID) [PMID 32296183]; MYOZ1 (IntAct/BioGRID) [PMID 32296183]; NEIL2 (IntAct/BioGRID) [PMID 32296183]; NFYC (IntAct/BioGRID) [PMID 32296183]; NIP7 (IntAct/BioGRID) [PMID 25416956]; NPAS2 (IntAct/BioGRID) [PMID 24722188]; NR2E3 (BioGRID/HPRD) [PMID 15689355, 25703721]; NRL (BIND/BioGRID/HPRD) [PMID 9390516, 10887186, 25703721]; NTF4 (IntAct/BioGRID) [PMID 32296183]; OR6B1 (IntAct/BioGRID) [PMID 32296183]; OSGIN1 (IntAct/BioGRID) [PMID 25416956]; OSTF1 (BioGRID) [PMID 32296183]; PDC (HPRD) [PMID 10866677]; PICALM (IntAct/BioGRID) [PMID 27107012]; PID1 (IntAct/BioGRID) [PMID 25416956]; PNMA6A (IntAct/BioGRID) [PMID 32296183]; POGZ (IntAct/BioGRID) [PMID 32296183]; PPP1R16B (IntAct/BioGRID) [PMID 25416956, 31515488]; PRKAB2 (IntAct/BioGRID) [PMID 24722188, 25416956, 31515488, 32296183]; PRKCI (BioGRID) [PMID 23718855]; PRKN (IntAct/BioGRID) [PMID 24722188]; PRR35 (IntAct/BioGRID) [PMID 32296183].
CRX interacts with PSMA1 (IntAct/BioGRID) [PMID 32296183]; PSMB10 (IntAct/BioGRID) [PMID 25416956]; PSMF1 (IntAct/BioGRID) [PMID 27107012]; QRICH1 (IntAct/BioGRID) [PMID 25416956, 32296183]; RAX2 (IntAct/HPRD) [PMID 15028672]; RBFOX1 (IntAct/BioGRID) [PMID 24722188]; RBPMS (IntAct/BioGRID) [PMID 27107012]; RHOXF2 (IntAct/BioGRID) [PMID 32296183]; ROR2 (IntAct/BioGRID) [PMID 25416956, 31515488, 32296183]; SAE1 (IntAct/BioGRID) [PMID 32296183]; SDCBP (IntAct/BioGRID) [PMID 32296183]; SEC14L4 (IntAct/BioGRID) [PMID 32296183]; SFI1 (BioGRID) [PMID 25416956]; SMAD3 (IntAct/BioGRID) [PMID 25910212]; SMAP1 (IntAct/BioGRID) [PMID 32296183]; SMAP2 (IntAct/BioGRID) [PMID 32296183]; SMUG1 (IntAct/BioGRID) [PMID 26871637]; SOX10 (IntAct/BioGRID) [PMID 32296183]; SOX14 (IntAct/BioGRID) [PMID 32296183]; SOX3 (IntAct/BioGRID) [PMID 32296183]; SOX5 (IntAct/BioGRID) [PMID 25416956, 31515488, 32296183]; SP1 (BioGRID) [PMID 15781457]; SP3 (BioGRID) [PMID 15781457]; SP4 (BioGRID) [PMID 15781457]; SPG21 (IntAct/BioGRID) [PMID 32296183].
CRX interacts with STK16 (IntAct/BioGRID) [PMID 25416956]; SUFU (IntAct/BioGRID) [PMID 32296183]; SUOX (IntAct/BioGRID) [PMID 32296183]; SZT2 (IntAct/BioGRID) [PMID 25416956]; TBX6 (IntAct/BioGRID) [PMID 32296183]; TCF7L2 (IntAct/BioGRID) [PMID 32296183]; TFG (IntAct/BioGRID) [PMID 32296183]; TLE5 (IntAct/BioGRID) [PMID 25416956, 32296183]; TLX3 (IntAct/BioGRID) [PMID 32296183]; TNFSF18 (IntAct) [PMID 33179750]; TNS2 (IntAct/BioGRID) [PMID 32296183]; UBXN2B (IntAct/BioGRID) [PMID 25416956]; UBXN7 (IntAct/BioGRID) [PMID 32296183]; VPS37C (IntAct/BioGRID) [PMID 32296183]; ZC3H10 (IntAct/BioGRID) [PMID 32296183]; ZIC1 (IntAct/BioGRID) [PMID 32296183]; ZNF483 (IntAct/BioGRID) [PMID 32296183]; ZNF688 (BioGRID) [PMID 26871637]; ZNF785 (BioGRID) [PMID 26871637].